# METHYLENE BLUE

Organism: Homo sapiens
Source: DGIdb

Targets (9):
- TP53 (tumor protein p53): DTC
- CYP3A4 (cytochrome P450 family 3 subfamily A member 4): DTC
- TDP1 (tyrosyl-DNA phosphodiesterase 1): DTC
- TNF (tumor necrosis factor): DTC
- AR (androgen receptor): DTC
- THRB (thyroid hormone receptor beta): DTC
- NR1H4 (nuclear receptor subfamily 1 group H member 4): DTC
- RECQL (RecQ like helicase): DTC
- ALDH1A1 (aldehyde dehydrogenase 1 family member A1): DTC
